Disease: X-linked severe congenital neutropenia
Species: Xenopus laevis
Database: Alliance of Genome Resources disease annotations
Description: A severe congenital neutropenia that has material basis in hemizygous activating mutation in WAS on chromosome Xp11.23.
Identifier: DOID:0112128
Synonyms: SCNX; XLN
Parent terms: is a severe congenital neutropenia; is a X-linked recessive disease
Evidence codes: IEA electronic annotation

Associated genes (2):
- was.S (WASP actin nucleation promoting factor S homeolog): implicated via orthology, IEA based on WAS (Hsa)
- was.L (WASP actin nucleation promoting factor L homeolog): implicated via orthology, IEA based on WAS (Hsa)
